Organism: Homo sapiens
Source: DISEASES (Jensen lab), knowledge channel; confidence from 1 to 5

Genes annotated directly (1):
- AR (androgen receptor): confidence 5, MedlinePlus

Term: ICD10:L64
